GO term: positive regulation of uterine smooth muscle relaxation
Species: Mus musculus
Database: Gene Ontology annotations
Description: Any process that activates or increases the frequency, rate or extent of uterine smooth muscle relaxation.
Identifier: GO:1900721
Synonyms: activation of smooth muscle relaxation of the uterus; positive regulation of smooth muscle relaxation of the uterus; up regulation of smooth muscle relaxation of the uterus; up regulation of uterine smooth muscle relaxation; up-regulation of smooth muscle relaxation of the uterus; up-regulation of uterine smooth muscle relaxation
Parent terms: is a regulation of uterine smooth muscle relaxation; is a positive regulation of relaxation of smooth muscle
Regulates: positively regulates uterine smooth muscle relaxation
Aspect: biological process
Evidence codes: ISO sequence orthology

Genes annotated directly (1):
- Abcc8 (ATP-binding cassette, sub-family C member 8): involved in, ISO
